# pyrimidine nucleobase transmembrane transporter activity

Organism: Homo sapiens
Source: Harmonizome dataset GO Molecular Function Annotations 2025
Set type: molecular function
Association: gene-molecular function associations from curated gene annotations
Measurement: association by literature curation

Catalysis of the transfer of pyrimidine nucleobases, one of the two classes of nitrogen-containing ring compounds found in DNA and RNA, from one side of a membrane to the other. (Gene Ontology, GO_0005350)

Genes (7):
- AQP9 (aquaporin 9)
- SLC28A1 (solute carrier family 28 member 1)
- SLC28A2 (solute carrier family 28 member 2)
- SLC28A3 (solute carrier family 28 member 3)
- SLC29A1 (solute carrier family 29 member 1 (Augustine blood group))
- SLC29A2 (solute carrier family 29 member 2)
- SLC29A3 (solute carrier family 29 member 3)

Link: http://amigo.geneontology.org/amigo/term/GO:0005350
